purine-nucleoside phosphorylase activity
Candidozyma auris, Gene Ontology annotations

Catalysis of the reaction: purine nucleoside + phosphate = purine + alpha-D-ribose 1-phosphate.

Identifier: GO:0004731
Parent terms: is a pentosyltransferase activity
Child terms with annotated genes: S-methyl-5-thioadenosine phosphorylase activity (1)
Aspect: molecular function
Evidence codes: IEA electronic annotation

Genes annotated directly (1):
- CJI97_001508: enables, IEA

Further genes annotated to more specific terms (1):
CJI97_002346
